GO term: negative regulation of beige fat cell differentiation
Species: Rattus norvegicus
Database: Gene Ontology annotations
Description: Any process that stops, prevents or reduces the frequency, rate or extent of beige fat cell differentiation.
Identifier: GO:0160276
Parent terms: is a negative regulation of fat cell differentiation
Regulates: negatively regulates beige fat cell differentiation
Aspect: biological process
Evidence codes: IEA electronic annotation; ISO sequence orthology; ISS sequence or structural similarity

Genes annotated directly (1):
- Appbp2 (amyloid beta precursor protein binding protein 2): involved in, ISS; IEA; ISO
